Organism: Homo sapiens
Source: KEA3, ARCHS4.coexp library
Content: genes co-expressed with the kinase across public RNA-seq samples

Co-expressed genes (300):
UGGT2, ASPA, TRAPPC2, SORBS2, TEX9, RAD52, ALG10B, PLAG1, ZBTB37, ZNF557, PIP4P2, INTU, AKR1B15, TOR1AIP2, CACUL1, GDPGP1, FER, FNBP1L, FAM76A, FAM117B, MMD, CCDC141, GJA3, PCDHA4, TDRP,
PHC3, TNRC6B, PUS7L, TPTEP1, TLK1, CCDC125, ZNF738, TECRL, AK4, SOX11, ZNF891, PTCRA, FSIP2, FBXO48, BNIP3L, NXNL2, TUBB1, TBL1XR1, PRKAR2B, CXADR, CYP46A1, DGKI, USP28, TMEM182, EFCAB3,
PLA2G12A, ZNF26, KDM5B, PHF6, MYO3B, HNRNPA1P54, MLH3, GPI, FILIP1, SLC30A7, PTBP2, RO60, TPH2, LCLAT1, ALPK2, KDM3A, PAFAH1B2, GSTO2, F2RL3, RYR2, GP6, SHISA9, ZNF333, NPAP1, TMEM33,
ATRX, ZNF292, RBBP4, TET1, CCDC122, ASTN2, PLN, BNIP3, RUFY1, ACVR2B, EFCAB13, MTPAP, ZNF154, TMEM40, MLLT11, ZNF253, WHAMMP3, DAAM1, RILPL1, P4HA1, GPLD1, LRTM1, MAPK1IP1L, MMS22L, SPATA6L,
DNMT3A, DMAC2L, MARVELD2, SBSPON, IGFL4, PGBD4, SHPRH, GPR137C, HILPDA, PLEKHA5, INSIG2, NT5C3A, SBNO1, ETNK1, TTN, ZNF562, LCOR, TRAPPC3L, AQP10, TIGD1, USP33, TCAF2, ZNF518B, ZDHHC15, GP9,
MTND1P21, SLC8A1, TMEM68, MARCKSL1P2, ORC4, TPI1, VWDE, DYNAP, SMAD2, TBX20, ADAMTSL3, CDH2, SKIDA1, CBR4, DCUN1D1, ARID1B, STRN3, NR6A1, FRMD3, PPIP5K2, POU5F2, ARHGAP42, MDM4, LHFPL5, PKD1L2,
GAN, ARHGAP28, WSB1, ZNF471, HTN1, ZSCAN30, KMT2C, SCAND2P, MYOCD, KIAA1328, TMEM41B, RGS18, ADAM32, ZNF626, DMD, ITGA2B, UBA6, ZNG1A, TRIM58, ZNF397, BMP5, MIXL1, CCDC90B, GALR1, POFUT4,
ZNF814, MIER1, GADL1, ZNF714, BEND2, PDLIM5, CCDC169, MRPL42, ZNF382, SH3BGRL2, ZNF670-ZNF695, TMEM212, ZC3H8, CSNK1A1, PCDHB1, NKX2-6, SENP5, INO80C, PDS5B, MPV17L, MCF2L2, LGALSL, FAM162A, KCNV1, LRIG2,
RGPD5, ARIH1, AMN1, TTC7B, PGK1, SC5D, BAG4, SLFN12L, RANBP17, AGO3, SPATA4, ATP9B, DELEC1, NREP, N4BP2, METTL21EP, BROX, LPIN3, HK2, CLN5, FRK, FBXO15, RPAP2, MYL7, S100PBP,
CORIN, FGF13, EIF4E, SRP9, ACVR2A, PPP1CB, EYS, BRWD1, N4BP2L2, CFAP69, HTRA4, CD226, MARCHF6, WNK3, SUZ12P1, ASB3, MYLK3, ZNF780A, CBX5, PCMTD1, RAB2B, MYL4, TEX35, XPNPEP3, WTIP,
MGA, ZNF431, ZNF542P, KIR3DX1, PKP2, PTGIR, KIF2A, SLX4IP, CYB5R5, GRAP2, MEIS1, MYH6, ZBTB8B, HELB, PRDM5, ANKRD20A19P, AEBP2, HTN3, TUT4, XRCC2, ARID2, GP1BA, CEP43, XPO4, MBD5,
LNPK, ZNF519, UBE2Q2P2, TAFA4, PIAS2, ADAMTS9, WHAMMP2, ACRBP, OLA1P3, WDPCP, MIPOL1, B4GALNT2, CTNNA3, TCF23, EFCAB6, FBN2, NEBL, IQCF3, SHOX, ZNF121, FAM228B, RICTOR, ODF2L, TNNT2, DDHD1

Kinase: PDK1 (pyruvate dehydrogenase kinase 1)
